Organism: Homo sapiens
Source: ChEA3, GTEx co-expression library
Content: the 300 genes whose expression follows the factor's most closely across GTEx samples

Co-expressed genes (300):
JUN, JUND, PPP1R15A, FOS, DUSP1, IER2, ZFP36, KLF6, FOSB, JUNB, MAFF, CCN1, WEE1, ARL5B, HBEGF, EGR1, NR4A1, CSRNP1, CCNL1, TCIM, NFKBIZ, ZFP36L1, ZBTB21, GEM, SRSF3,
BHLHE40, EGR3, HES1, ZNF548, SIK1, BMP2, RNF122, PEX11B, MIDEAS, IRF2BP2, BTG2, PIGA, DDIT3, SNORD21, SNORA48, ARID5A, DCUN1D3, SNORA27, KLF4, MYC, SNORA4, SERTAD3, GADD45B, NR4A3, ITPRIP,
ATP1A1-AS1, SERTAD1, ATXN7, TSC22D2, GBP1, LMNA, TM4SF1, OTULIN, VPS33A, ARHGEF9-IT1, IER3, UBC, KLF11, SNORD14E, SDE2, SPRY1, PER1, ETS2, ERF, OLFML1, PPP1R15B, TIPARP, MAGI1-IT1, PTGS2, CDKN1A,
SNORA28, PLK3, RASGEF1B, RSRC2, SNORA81, AGGF1, ARRDC3, SIAH1, CACNA2D3-AS1, OTUD1, GSPT2, KLF2, YKT6, TRA2B, SOX7, AEBP2, ACKR3, MAP3K8, NRARP, EMCN, SNORA63, NFIB, SKIL, CLEC1A, NIF3L1,
PKP4-AS1, PNRC1, SNORA63B, SNORD10, EGR2, DLC1, USP36, ZC3H12A, SNORA29, MFAP4, NACC1, MYCT1, CX3CL1, BTG3, NAB1, NFIL3, ANO1, DNAJB4, TANC1, SNORD33, NR1D1, GARRE1, RNF34, JRK, LINC01473,
NMT1, NF2, TNFAIP3, PML, SOX17, ZFP36L2, CSNK1E, MCL1, MIR4668, RLF, IP6K1, CH25H, MEGF6, DLL4, DOCK6, SENP3, TBCC, SOCS3, TOB1, SNRK, ID4, THAP9-AS1, ZBTB10, KIAA0232, ATF7,
ATAD2B, MIR616, ZNF460, SPICE1, BTG1, POP4, MAFK, KMT2E, PDPK1, ARHGAP29, PLAC9, ZBTB6, RTL6, ADRB2, IER5L, CHSY1, ADNP2, CAPN10-DT, SNORD46, CLK1, MAZ, LIMS1-AS1, RNF19A, RNU4ATAC, DDAH2,
ZKSCAN2, TSN, RASSF1, ELP3, C11orf96, KLHDC10, RNF217, METTL6, SNORD35A, SNORA66, RELA, EGFR-AS1, C1QTNF5, H3-3B, BLTP2, NKAPD1, EID2, NFKBIA, MICA, GPN2, ZSWIM1, RHOJ, BHLHE40-AS1, CRIP1, ZNF407-AS1,
ZSCAN29, SUV39H1, NEDD9, TTC3-AS1, DNAJC5, CCL2, ECM2, MLST8, TUSC2, TCF7L1, PAWR, DENND4C, ECSCR, KBTBD6, CD34, CNKSR3, FOSL2, MALAT1, MIR567, FAM217B, RNF152, VGLL4, PPIL4, RGS16, FLNB-AS1,
GTF2E1, MOCS3, PARS2, H1-10, DUSP5, ATMIN, LUM, ZKSCAN5, SELE, MRM2, HES4, UGCG, IL33, LHFPL6, IER5, ASF1A, EFNA1, CCDC102B, RBMS1, SPATA2, HPS6, SLC4A1AP, DAAM1, IFRD1, NABP2,
SNORA1, RBM45, JAG1, RND3, WDR24, ALKBH4, AFF4, TGIF1, KLF10, CLEC2B, CENPBD1P, ELP6, TRAF6, CNOT2, MIDN, RMI1, VAPB, TRIB1, SNORA70, ZFP3, RASIP1, SCARNA17, MAP10, ARV1, CEBPD,
MTOR, SMG8, GPNMB, RNF20, TAMALIN, RPA4, SLC35B4, RAB21, COL4A2-AS2, ADAMTS1, YWHAH-AS1, SLC12A4, MORC3, MAPK1IP1L, ZSCAN32, HECA, SEC24B, SLIT3, SH3BP5L, RHOB, FBXL18, PFDN6, ZBTB3, WDCP, CD2BP2

Transcription factor: ATF3 (activating transcription factor 3)
